CEFOPERAZONE
Homo sapiens, Harmonizome dataset DGIdb Drug Targets 2026

Link: https://dgidb.org/results?searchType=drug&searchTerms=CEFOPERAZONE
Set type: drug
Association: protein-drug associations by data aggregation and curation
Measurement: association by data aggregation

Genes (8):
ABCC3, ABCC4, ABCC2, CYP2C9, CYP2C19, CYP1A2, CYP2D6, CYP3A4
